Organism: Homo sapiens
Source: SMPDB, Enrichment Map gene sets

Genes (22):
ACTB, ARFIP2, CAP1, CCND1, CCND3, CDK5, CDKN1A, CFL1, LIMK1, MAP3K1, MYL2, MYLK, PAK1, PCNA, PDGFRA, PLD1, PPP1R12B, RAC1, RALBP1, RPS6KB1, VAV3, WASF1

Pathway: Rac 1 Cell Motility Signaling Pathway
Identifier: SMP0063795
